Organism: Homo sapiens
Source: Enrichr library Rummagene transcription factors
Set type: gene sets mined from supplementary tables of open-access papers
Resource: https://rummagene.com/

Genes (227):
ABCE1, ACAA2, ACADVL, ACAT2, ACOT7, ACSL1, AFG3L2, AGK, ALG5, APOBEC3B, APOBEC3D, APOBEC3F, APOBEC3G, APOBEC3H, ARCN1, ARHGEF2, ATAD3A, ATAD3B, ATAD3C, ATP2A2, ATP2B4, ATP5MG, ATP5MGL, ATP5PB, B4GALT1,
BMS1, CACYBP, CAPZB, CCDC22, CCDC47, CDC37, CFL1, CLGN, CNOT12, COL12A1, CPD, CPNE2, CPT2, CRKL, CSK, CSRP1, CTTN, CYB5R1, DAD1, DCTN4, DDRGK1, DDX21, DDX54, DDX6, DGAT1,
DHCR24, DHCR7, DHRS3, DKC1, DPYSL2, DSTN, DUT, EARS2, EIF2S2, ELOB, EMC7, EPB41L2, ERGIC1, FAF2, FAM3C, FAR1, FASN, FDFT1, FKBP10, FKBP8, FLOT2, FUS, GAK, GBP1, GBP2,
GBP3, GFPT1, GLG1, GM2A, GNB1, GNL3, GOLGB1, GSTK1, H1-10, HADHA, HAT1, HM13, HMGA1, HMGCS1, HNRNPA0, HSPA8, IGF2BP2, IMPDH2, ITGA6, JUN, KDSR, KIF2C, KRT18, LARP1, LARP4B,
LDLR, LONP1, LRRC59, MAN1B1, METAP1, MFN2, MIF, MKI67, MMP1, MRPL11, MRPL15, MRPL17, MRPL22, MRPL41, MRPL42, MRPS5, MRPS7, MSMO1, MTDH, MYBBP1A, MYO1B, NASP, NDUFAF2, NDUFV1, NECTIN1,
NOC3L, NOP10, NOP56, NSDHL, NSUN2, NUP155, OAT, OPA1, OSGEP, PAICS, PCBP1, PCK2, PCNA, PDAP1, PDLIM4, PFN2, PGD, PGRMC2, PLP2, PPA1, PPIA, PPP1CB, PPP4R1, PRDX1, PRDX4,
PRMT1, PTCD3, PTDSS1, PTGES, QPCTL, RAB10, RAB2A, RAB6A, RAB6C, RAB6D, RAN, RANBP2, RDH14, RFC3, RPL13A, RPL18, RPL28, RPL3, RPL6, RPS3A, RPS6, RPS9, RRM1, RSL1D1, S100A2,
S100A9, SACM1L, SART3, SCD, SCFD1, SDF2L1, SEC11C, SEC22B, SEC61A1, SEMA4B, SF3A2, SFXN1, SLC16A3, SLC1A5, SLC25A11, SLC39A14, SLC4A7, SLC67A1, SLFN5, SNRPB, SNRPC, SNX9, SRP19, SRP9, SRPRB,
STAT3, TBCA, TET1, TGM2, TIMM50, TM9SF1, TMED10, TMEM205, TMEM43, TMPO, TOMM70, TPD52, TPD52L2, TPM1, TPT1, TPT1P8, TUFM, UBE2L3, UBE2L5, UBXN4, UNC45A, UQCRQ, VAMP3, VAPA, VDAC2,
WASF2, WASHC4

Set: PMC6811978-main.nxml--Colon CCD-18Co RUNX2
Study: PMC6811978
